histone arginine deiminase activity (GO:0140794)
Homo sapiens, miEAA, GO Annotations indirect mature

microRNAs (33):
- hsa-miR-204-5p
- hsa-miR-211-5p
- hsa-miR-2467-3p
- hsa-miR-3128
- hsa-miR-3158-5p
- hsa-miR-3190-5p
- hsa-miR-335-5p
- hsa-miR-3667-3p
- hsa-miR-3675-3p
- hsa-miR-3678-3p
- hsa-miR-3926
- hsa-miR-4418
- hsa-miR-4643
- hsa-miR-4713-5p
- hsa-miR-4728-5p
- hsa-miR-4738-3p
- hsa-miR-4755-5p
- hsa-miR-4786-5p
- hsa-miR-5006-3p
- hsa-miR-5088-3p
- hsa-miR-509-3-5p
- hsa-miR-509-5p
- hsa-miR-548s
- hsa-miR-623
- hsa-miR-629-3p
- hsa-miR-6734-3p
- hsa-miR-6795-3p
- hsa-miR-6801-5p
- hsa-miR-6826-3p
- hsa-miR-6849-3p
- hsa-miR-6867-3p
- hsa-miR-6887-3p
- hsa-miR-8485
